# inward

Organism: Homo sapiens
Source: Harmonizome dataset GeneRIF Biological Term Annotations
Set type: biological term
Association: gene-biological term associations from literature-supported statements describing functions of genes
Measurement: association by literature curation

Genes (48):
P2RX7, ABL1, KCNQ5, TRPV1, SLC11A2, GLRA1, SCN9A, HTR3A, GABBR1, KCNJ2, KCNJ12, ACTA1, SLC40A1, TRPM2, SCN1B, KCNJ11, STIM1, DCTN1, CACNA1C, SLC6A3, KCNJ4, DYNC1H1, ORAI1, CLCN5, CCND1,
CACNA1G, PAFAH1B1, SCN5A, CDK6, GRM1, HBEGF, SLC6A2, KCNJ6, CAV1, KCNJ3, RHCG, NALCN, RHAG, SLC5A1, EGF, KCNJ18, CLIP1, SCN1A, DIAPH1, P2RX4, GPD1L, PKN1, KCNK1
